Set: GOBP_PURINE_NUCLEOSIDE_METABOLIC_PROCESS
Species: Mus musculus
Database: MSigDB 2026.2.Mm, GO biological process
Description: purine nucleoside metabolic process
Exact source: GO:0042278

Members (40):
Acp3 Ada Adal Adi1 Adk Adss1 Ahcy Ahcyl1 Ahcyl2 Ak1 Apip Aprt Bloc1s6 Dguok Enoph1 Enpp4 Gda Gnmt Hprt1 Icmt Macrod1 Macrod2 Mri1 Mtap Mtrr
Nt5c1a Nt5c1b Nt5c2 Nt5c3 Nt5e Nudt1 Oard1 Pgm2 Pnp Pnp2 Ptgdr Uox Urad Urah Xdh
